# liminal part of the r9 alar plate

Organism: Mus musculus (genes given as human orthologs)
Source: Harmonizome dataset Allen Brain Atlas Adult Mouse Brain Tissue Gene Expression Profiles
Set type: tissue
Association: gene-tissue associations by differential expression of gene across tissues
Measurement: gene expression by in situ hybridization

High expression (382):
CPLANE2 CD46 PAQR3 UNC93A SMIM20 SLC6A16 TFRC DYNLT2B CBY2 SIT1 SLC35H1 NKIRAS2 RARRES1 ASB6 ZNF511 PUS7 PKD1L3 PIGT HMGCLL1 XKR9 SCARB1 VPS41 RGSL1 ZNF24 ARHGAP35
E4F1 SMARCA2 HARS1 RNF168 MIMS1 SLC5A6 PCDHB2 ATP9B SZT2 TAS1R3 MSH2 LCN10 DCAF15 AAAS COPS3 USP51 DENR CDKN2D LOC101928991 PYGO2 CRLF2 GFUS OR11A1 AANAT MPP1
KARS1 IL15RA CYB561A3 CHRNA10 P2RX3 TMPRSS5 HOXC6 NFE2L2 ATIC NOD2 MRPL19 ATF4 EIF3D TLR5 TAT FGF20 SDR16C5 RBIS YWHAH CDKL4 TMEM230 CCDC68 LY75 KLRG2 A4GALT
DRC7 CYP26B1 AQP9 EIF4ENIF1 PIGZ NDUFB10 BCL7B F11 METTL24 PDLIM2 CAPN1 TM2D1 ITGAX STPG3 CLINT1 ZNF502 SLC4A8 MTOR ZNF420 HIKESHI MYB LIG1 CYBC1 LSM1 SRPRB
SACK1E ZNF559-ZNF177 MRPL10 IL17F TVP23A ING1 SLC2A6 SERPINA3 SLC22A15 RANBP17 BRAT1 SIGLEC9 GLT1D1 HOXB5 PRKDC IRF9 ABHD12 MYH13 KLC2 WDR81 ADCY10 MRPL39 SLC11A2 NARS1 CAPN5
UROS RRP12 CD22 SH2D4A ADAMDEC1 PAM16 KCNJ14 CLUH ATP6V0B GMFB DOP1B AZIN2 PIGX DDIT4 SNAP91 SLC5A1 TPRKB ECSCR MFSD6 PHKG1 FAM169A ARL6IP6 SNURF C1orf53 PCSK7
EIF1B DOK4 TAAR9 GPX5 GPER1 RGS6 BBS7 COQ3 WNT1 LEPROTL1 TBC1D5 CPT1A ZNF707 LCMT2 ANO4 MOS TRAPPC2L INA MRAP2 CPN2 ARMCX5 NAA10 HSPB1 FOXI1 LOC100132146
TRMT10A VTA1 DENND2C TMEM43 TFAP2A KLHL24 EIF5 ANGPTL6 ST3GAL3 AAMDC STXBP1 NRF1 RAB32 ZNF654 ZMPSTE24 LMX1A FBXO27 ERAS SIAH2 ANGPTL2 SYNRG GPR157 RAB7B POGLUT1 RHOV
WFIKKN1 TAF1B SLC35A5 STAT2 LMLN PLCD1 E2F6 OCIAD1 OOSP2 MC4R JAG2 PSMC6 ZNF519 RIN2 SETBP1 OARD1 HS1BP3 IL21R PINX1 OLFM4 NOD1 CAMKMT KDM5D SFR1 SEMA4A
CXCL3 MRPS6 TBX15 CCDC102A MIDEAS CDCA4 KBTBD3 ILRUN FAM168B FASN RARA CNR2 ITGB1 IKBKG ATP5IF1 HMGA1 DCUN1D4 USP5 FAM217A IL12RB1 SLC12A8 CISD3 SH3TC1 UPF3A EIF3A
CIDEC CNDP2 LVRN BBC3 ALDH1A2 PFKFB3 BRICD5 OSTC ETV3 WNT2B UBXN11 MRPL51 AMN TXN GNE CMAS KCNA7 TUFM OLIG3 WDR89 URB2 GALNT12 WNT10B HOXA2 PROS1
ATG14 CERS3 B4GALNT3 EIF4B SLC18A3 MYC CCDC185 IL21 IL23A NAT10 DIPK1A TIPRL DNMT3A MAT1A BCL2L12 TTC9 ST3GAL1 LGALS1 GDI2 PPM1K LRRIQ4 LYSMD1 SMIM23 DPP9 MMRN2
CIB4 TRIM2 PBRM1 SYNC LSP1 EMC6 ADAM9 GSC GPR108 FRMD5 GARIN2 FUNDC1 MS4A6A LRRC14 ATMIN STIP1 NAALADL1 CDC42BPB ADAMTS3 H3C8 KRT73 LRRC34 TMEM231 C3 RHOF
RNF208 METTL14 NFX1 TGM4 VSX2 MMP27 COMMD9 DFFA PLK1 PPP2R1A CDC50A ASB11 LRP3 GUCY2D ELAC2 TMT1A MRPL20 NT5DC1 CA8 TCEANC2 SPIN4 SEC24C WASHC1 VRTN APP
VARS2 MPZ TXLNG PPP2R2B SLC15A5 NFAM1 ZYX GAS1 USP31 TAF13 CMTM2 EFCAB7 RPS28 AGPS NLRP3 PEX14 YIF1A NR1H2 ADGRF1 TSEN54 PLK3 RPL13A PGP GADD45GIP1 TAPBP
RGS19 TXNRD3 MLXIPL CDKN2AIP EHD4 SCFD1 RSAD2

Low expression (409):
NOX4, CHAC2, DDB2, RIC1, PTPDC1, LECT2, RIN1, ZC3H10, MTARC1, NIPAL2, IL1RAP, ACAD10, TDRD5, CD53, EPB41L2, RCN3, MAST3, MAF1, JPH2, SULF2, C10orf53, LRRC38, TMEM245, TMEM164, NOL4L,
NME7, ECT2, NAGPA, LNX2, STAT6, MEGF6, MESP1, SOX18, ZNF717, WDR83, GAMT, NADSYN1, EDN2, CPXM2, SAXO5, ANKRD23, TRIM55, CTSC, UNC79, MACROH2A1, KDM3A, CHD3, AGXT, SULT1C2, SERPINA1,
RNASE1, COMMD3, MAPK4, COCH, EFCAB5, COQ8A, RTL6, CBX7, TYROBP, LOC101928761, MAK16, CDC23, APIP, CLDN19, EXT2, UGT2A2, OR4D6, KLF15, OR5J2, SACK1C, MLYCD, OR4B1, LOC100129520, ARHGEF5, SLC23A1,
ELAPOR1, CDK17, CILK1, DGKZ, RSPH14, ARFGAP3, KMT5B, DNAJC4, INHA, METTL8, DERL2, LRRC3B, MAU2, CCNJ, H2BC17, SYBU, ITGBL1, PTPRN2, ATAD1, RMI1, EMSY, KLHL28, CNOT6L, CD300E, GABRA1,
ZNF644, RAD9B, PDCD1, SLC25A42, MMADHC, FAM180A, CDCA3, EIF2AK1, TOGARAM2, RNFT1, CETN1, CREG1, CTSA, EGFL7, SDHC, API5, RGS7BP, SERPINB4, RPL22, SETX, TCEANC, ZFPM2, PEX7, KIF16B, WDR26,
BBS9, TMEM119, SPATA2, PMM2, TNNT1, CHRAC1, OR52B2, CEMIP, NDEL1, SNAI1, SYS1, SPATS2, PRKRIP1, RNF141, PKM, RSBN1, VCF1, TSNAX, PPP6R1, ARID4A, PLPP5, CFB, THBS2, PCDHGB3, DCAF13,
DHRS7B, TSPYL1, LRP1, LPL, ARIH2, AGBL3, ATF7IP, DOLPP1, PRSS33, TBC1D20, ZNF250, MAN1A2, UBE2H, ZCCHC9, FKBP1A, TBL1XR1, MFNG, TCP11L2, ECHDC2, P4HA1, MFGE8, EPCAM, SPCS1, NPEPPS, WFIKKN2,
TRIM6, CYBB, SYTL4, AHR, MTMR10, FLAD1, CCDC125, VMAC, BCL7A, LYSMD4, ATP6V0D1, TEX13A, UBP1, SELENOW, MIS12, A3GALT2, RBPMS, PCED1B, ATF7IP2, NUDC, NHLH2, SRPX2, FAM20B, ZFP28, COMMD7,
PLCL2, DDX41, AP3M2, EEF1G, C5orf46, KCTD11, UHRF1, HNRNPLL, ALG8, CYP7B1, C7, SETD4, PPIL4, SMARCD1, LPO, GIMAP6, CDCA5, TEX38, TMEM82, B3GAT1, CALHM2, RIPK2, ENOX1, NUCKS1, PANK1,
R3HDM2, TRAM1, POMGNT1, TRPT1, ARAF, KRT5, MMP20, MDFI, EBP, DVL1, REC114, ZNF397, MTFR1L, TAFA3, LACTB2, FAM220A, TEX12, EHHADH, NDUFS4, POLB, TBC1D32, RNF135, CDPF1, ARHGEF6, WHR1,
TTC8, SNRNP70, TACC3, TTC23L, GCA, GJB4, INPP1, ALDH3A2, ARMCX3, CXCL12, SLC30A8, LIPK, LOXL3, NR4A3, SYDE2, RNASE12, IDO2, ACKR5, FNDC8, MND1, SUCO, ERCC6L2, TRIM17, OXCT1, NUPR1,
GNL2, FBLIM1, CCAR2, SETD3, F3, FAM234B, FOXH1, MRPS16, MRPS17, SENP2, NINL, CTC1, DAZAP2, CLP1, APOH, APBA3, SPMAP1, EFHB, PPP4R4, RHOT2, FCGR2B, SLC30A1, EBI3, FAM110C, CNOT10,
ADIPOQ, RLN1, THBD, DR1, CTSF, IFT38, SLC1A5, ABHD16B, WDR48, REL, SACK1G, KCNJ9, SLC25A23, ESAM, PTK2, USP4, C11orf96, SLC16A13, FUCA1, MIMS2, IL20RB, TFCP2L1, KDM5B, GLMN, NAB1,
FLCN, CA13, SNX24, KCTD12, VPS37D, RRP7A, NOP2, TEX56P, CKAP5, OSBPL2, IGFBP4, HAUS5, ZNF267, ZFAND6, ZNF334, TOLLIP, ABHD13, ALAS1, ARG2, RNF24, PTBP1, VPS52, AADAT, GAPVD1, CABIN1,
PTPN6, CHAF1A, SLC66A2, ST18, TPM3, MADD, SPEF1, MPPED2, GAST, ABCA13, SMAD3, ERRFI1, CDC42SE1, KCNIP3, WASHC3, PPAT, IFITM3, MTIF2, MCMDC2, HACL2, PDX1, SCARF1, SSTR4, EXOSC10, XRCC4,
TRAPPC14, EGFR, DERL1, C1QTNF7, ALG3, SIKE1, EPHA1, GBP4, TMED7, OSBPL11, NREP, ACAD8, POFUT3, HNRNPK, RSF1, EPS8L2, DLX4, CDK5R2, SLC16A12, CPOX, PPRC1, SBDS, AGR3, BCDIN3D, NUDT16L1,
ITGB8, MXD4, DNAI1, TRIP11, WNT3A, METTL25B, PDE4DIP, TEX9, MCRIP1
